# SARS CoV 2 B 1 1 7 Variant Antagonises Innate Immune Activation WP5116

Organism: Homo sapiens
Source: Enrichr library WikiPathway 2023 Human
Set type: genes taking part in a curated pathway
Resource: https://www.wikipathways.org/

Genes (9):
IFNB1, IKBKE, IRF3, MAVS, RIGI, TBK1, TOMM70, TRAF3, TRAF6
